Organism: Homo sapiens
Source: miEAA, GO Annotations indirect mature

microRNAs (32):
- hsa-miR-494-3p
- hsa-miR-30a-3p
- hsa-miR-30c-2-3p
- hsa-miR-331-3p
- hsa-miR-26b-5p
- hsa-miR-335-5p
- hsa-miR-4291
- hsa-miR-30e-3p
- hsa-miR-17-5p
- hsa-miR-4645-3p
- hsa-miR-135a-3p
- hsa-miR-96-5p
- hsa-miR-4310
- hsa-miR-7845-5p
- hsa-miR-216b-3p
- hsa-miR-211-5p
- hsa-miR-377-3p
- hsa-miR-1179
- hsa-miR-590-5p
- hsa-miR-633
- hsa-miR-3614-3p
- hsa-miR-7157-5p
- hsa-miR-584-3p
- hsa-miR-5000-5p
- hsa-miR-6512-3p
- hsa-miR-6720-5p
- hsa-miR-4277
- hsa-miR-24-3p
- hsa-miR-505-5p
- hsa-miR-5692a
- hsa-miR-3180-5p
- hsa-miR-4267

microRNA set: CHOP-ATF3 complex (GO:1990622)
